Organism: Homo sapiens
Source: ChEA3 tissue library, colon
Content: genes co-expressed with the factor in samples of this tissue

Co-expressed genes (300):
CSAG3, LHX2, DIRAS1, GTSF1, MAGEB2, MAGEA2, IRX4, B4GALNT1, TNNT1, RTN4RL2, GABRQ, CDT1, MAGEA3, CST6, NKX6-1, TYMS, RAC3, TUBG1, NKX2-8, POMGNT2, NALF2, OTX1, NME1, PLK1, NT5C3B,
GABRD, ARL14EPL, GCSH, FBXL16, KCNQ2, PRRT4, LMX1B, CILP2, CTU2, CHD5, PABIR2, SHOX2, M1AP, BYSL, GPAT2, ALYREF, TNNI3, RASGEF1A, BOP1, DNAAF3, STIP1, ISYNA1, ATAD3A, UTP4, AMH,
SLC35F3, KLHL17, UBE2O, PRMT1, SPINDOC, USP39, ANKRD13B, RECQL4, PRAME, NUP188, PAX2, CCDC137, TWNK, VARS1, SHISA8, GAL, CPNE7, KHSRPP1, NOC2L, DBNDD1, KCNH3, AURKB, AP3S1, DNMT1, HBE1,
ZIC2, TSPAN5, TUBB4A, FOSL1, KHDC1L, KREMEN2, NPW, PKN3, SRP68, TP73, CBX1, UBE2S, SLC10A4, EXOSC9, CDCA5, PLAC8L1, SYT3, ICAM5, FOXC1, KIFC1, GINS2, KLC2, RNPS1, LAPTM4B, ESPL1,
KIF18B, PUF60, DMKN, TMEM201, SSRP1, PRMT5, PDP1, KHSRP, PARP2, PA2G4, CSAG2, CRLF1, ASIC1, DBN1, PTH2, ANKRD19P, TRIM28, LINGO1, FSD1, NXPH4, PPP1R1C, POLR3G, CDC20, ABHD10, SNAPC4,
SLC4A11, LARGE2, KPNA2, XAB2, CGB7, MAPK12, TMEM221, GSTM3P1, CCDC124, CCT7, CBX2, RPA1, SULT4A1, GTF2H4, PRPF8, FAAHP1, NAT14, HGS, SOX12, GRIN2D, ACTR5, GFY, NPM2, DKK1, PNPLA5,
INCENP, GEMIN4, ACD, CDK2, GPS1, MEIOSIN, TCOF1, FEN1, TIMELESS, MKI67, RRP9, RAD23B, EME1, RUVBL2, SIX4, NUP85, ELFN2, WASF1, ANKRD11, PSMC5, MAD2L2, DHX30, AKAP12, FANCG, MSX1,
SNRPB, FAM171A2, C2CD4C, TPX2, EIF5A, TEDC2, DNAAF5, GTSE1, PPP2R2C, NKX1-2, SAE1, CDR2L, HCN4, SH2D5, SLC4A3, ASPNAT, HNRNPD, TMEM151A, ADGRL1, MTHFD1L, POM121C, HS6ST2, PABPC4, CTB-60B18.23, FTSJ3,
TK1, ARHGEF19, MPP2, EEF1A2, TMEFF1, BCORL1, POP1, PPRC1, RNF182, PLEKHN1, NAT10, MACROH2A2, LRFN1, CDK4, QSOX2, PKMYT1, TAF9P3, EMC8, GTF3C4, NOP2, TACC3, MCIDAS, TMEM132A, CCT8, SLC27A6,
PTBP1, AMZ2, TSSK5P, TUBB, CCNE1, FBXO41, WNT10B, CPLX1, RBP7, SF3B2, KCNK13, FOXM1, SLC22A31, PARP1, WDR46, CCT3, DDX46, CHAMP1, XRCC6, RTBDN, HSP90AB1, NONO, NUP93, MEN1, SMPD4,
MDC1, POLD1, BLMH, LYAR, MRPL58, PPP5C, ALOX12B, HNRNPM, BIRC5, CUEDC2, GTF3C1, TICRR, RAB38, UBFD1, CFAP46, CDCA8, CDC6, DRC4, SHCBP1, WNT16, MCM5, U2AF2, HASPIN, NDUFAF8, RP13-685P2.7,
IGF2BP3, MCM2, RAD54L, KRTAP2-3, NCAPH, STMN3, KRTAP2-5P, H2AX, PIMREG, NACC1, CHAF1A, GAMT, DNMT3B, MRGBP, LMNB2, UHRF1, HS3ST1, ERCC2, ZNF142, DPF1, KIF2C, UTP18, BRSK1, ZNF503, TRAP1

Transcription factor: HOXC9 (homeobox C9)
